RNA-binding protein: ALKBH5 (alkB homolog 5, RNA demethylase)
Organism: Homo sapiens
Source: ENCORI (starBase) RBP targets from CLIP-seq

Bound RNAs (739):
ZRANB2, MTOR, ZBTB33, TSPAN3, LPCAT1, UHRF1, AC106886.5, CAPZA1, MZT1, ACTN4, INTS6, TCERG1, NAP1L1, TPP2, PNISR, CCNF, DEPDC1, POLR2K, RAD23A, HSP90AA1, GCNT1, AKT2, MRPL3, MINPP1, SRP72,
OGT, KPNB1, NHSL2, NLE1, RPL17-C18orf32, CEP350, DGCR8, PPP6R1, MKI67, PCNA, STOML1, SETD5, TNRC6A, CMPK1, NUCLEOLIN, AC091959.1, TCF12, TNFRSF10B, TNPO2, CKAP2L, OVOL2, CD2AP, TTC13, KHSRP, ETNK1,
MECR, KCTD15, POLR2C, UQCC2, AC006486.1, CRKL, SARS2, GNL3, ETV3, EHMT1, CKB, U2SURP, TTC21A, GCDH, CLK1, ATP1B3, GAPDH, GPI, PAFAH1B1, PCBD2, PRPF38B, TSNAX-DISC1, BAG4, HNRNPU, B3GNT5,
SRCAP, TECPR2, H3C10, HNRNPH3, SRSF3, RPL7L1, FOXP2, AKAP8, UBE2L3, GEMIN4, RPL13A, EIF2B4, CMTR1, ATXN7L3B, HMGN1, HM13, ERBIN, GTSE1, ZNF703, SRSF10, AC005670.2, SMIM8, HSP90AB1, DDX6, SLC20A2,
SLC16A14, FUBP1, AC011455.2, AKIRIN1, TMEM123, PKN2, AL135905.2, ICMT, COG3, EIF5, CCSAP, CBX3, HNRNPC, AKAP19, NRAS, NPRL3, PTP4A2, PPA1, PURB, HSD17B4, GSE1, FGFR1, CEP135, MCTS1, FAF2,
TUBGCP6, CREBZF, RBM8A, HOXB3, CERS2, AKAP11, PSMD11, UNKL, CSGALNACT2, AC005020.2, THRAP3, FLNA, H3-3B, HNRNPA3, PPP1CC, RBM27, EPM2AIP1, ATP13A3, SF3B3, PRKDC, JPT2, SNRNP200, BCCIP, ASNSD1, WNK1,
YME1L1, PUS1, TSR1, H2AZ2, RNF14, ARHGDIA, POP4, SON, ATP1A1, HMGN4, RPL18A, ARL8B, ARHGAP21, H4C5, RPLP1, ZSWIM8, ZNF207, TTLL12, DDX3X, SYCP2L, MTRNR2L1, GNAQ, ILF3, ZNF527, DHX15,
ATP6V1G1, HACD3, SMIM13, TPR, GLRX5, MSRB3, TIMM17A, NISCH, HNRNPD, EEF2, OTUD5, ANKRD10, U2AF2, SRSF6, RBBP5, ORC6, RBM26, PITHD1, NUDCD3, HNRNPA2B1, ANLN, ARPC3, SF3A1, PPP2R2A, HCFC1,
TMED2, THUMPD2, SNRPB, MRPS7, RNF11, TFAM, DYRK1A, FANCA, KIF20B, SRPK1, CENPK, TRAF3, METTL17, CNOT8, AAMDC, ARAF, TUBA1B, HUWE1, LANCL1, YJEFN3, TIMM50, EIF4G1, METTL2A, UBA2, TRA2B,
DPH3, SRRM1, WWOX, TRIR, UTP23, AC096887.1, TGOLN2, UBAC1, UBE2S, CD2BP2, MRPS30, RMND5A, GRWD1, SERBP1, SRSF5, AC099811.2, GREB1, IRS4, STRN4, THSD1, PTGES3, ISG15, E2F1, ZNF45, PCSK5,
MT-ND5, PJA2, KPNA2, RBM41, CCDC57, MCL1, AC073283.3, NUP85, MDM2, HNRNPR, HNRNPH1, RANGAP1, CALM1, AL031777.2, AC008012.1, SOCS4, SFXN1, MT-CO1, ATP5F1B, PRRC2C, CUL3, MT-ND4, CHD1, TSNAX, ADIPOR1,
EDEM1, VPS36, HOXA6, HNRNPH2, NSRP1, GOSR2, PDIA6, RSBN1L, LRRFIP1, RACK1, RAC3, AC001226.2, TPX2, SLC25A29, CS, LARS1, PABPC4, DDX17, COA1, LRCH4, MIER1, RAN, SC5D, DHRS7B, ATXN2L,
ZNF273, UBXN2B, DCP2, PNN, PROSER1, RPAIN, BUB1B-PAK6, MMADHC, RTN4RL1, MCM7, HSPA8, AC004687.2, ZNF875, CCND2, UTP25, ST3GAL4, GSK3A, MAD2L1, RAB3GAP2, KHDC4, CCAR2, ZNF263, ZNF567, LUC7L3, KCTD2,
CHTOP, PUM2, KLF5, NAA50, AP2M1, RBPJ, FMC1-LUC7L2, ELOA, ATG16L1, ZNF655, H1-2, RPN2, MRFAP1, MAGOHB, PTPRA, RBM28, ARID1A, SEM1, DDX21, MIS18BP1, SF1, RPS5, NTNG2, EIF3G, NDC1,
BRIX1, TUG1, TSPAN17, WDR74, CDC42BPA, FOXK2, VAMP2, NUDT19, EIF4A1, MAPK1IP1L, ASXL1, ACTB, ENAH, DDX19A, YOD1, AJM1, NUFIP2, MFF, TRIM65, VMP1, EIF3D, BRD1, YTHDF2, METTL9, ILRUN,
UBTF, BIRC5, CLMP, RPE, RAB10, WDR6, ZMYND8, SLC20A1, KIF23, AGBL5, ARF1, UQCRFS1, ELF1, VAC14, TACC3, CELSR2, ZNF644, ZNF678, RPL5, SMC1A, ZFAND5, C6orf62, ZNF280C, H2BC5, ZKSCAN1,
CDK1, RBM3, LRRC37B, BSG, FAT1, TUBB4B, WTIP, AC092073.1, DEK, DUSP12, CKS2, GIGYF1, SBDS, AL121758.1, HMGN3, THAP5, DAP3, NTPCR, MRPL4, BUB1B, PNPLA8, UBE2A, MT-ND2, XPO1, HINT1,
H1-10, TSC22D3, OAZ1, SOD1, PPP1CB, HMGB3, NPM1, ARHGAP5, QKI, RAD21, RRP15, TRA2A, BCAT1, THSD8, YWHAZ, UBE2C, SPATA6, PMAIP1, GDI1, KLHL15, LUC7L2, POU2F1, SLIT2, SLC16A1, SRSF1,
NUDT21, CLEC2L, TMED7-TICAM2, MTPN, XKR6, PCNP, HASPIN, PARD3B, RFC3, BLTP2, TASOR2, RFLNA, RPL17, RBM39, TXLNA, EEF1E1, HNRNPA0, ORC2, RPS2, INO80E, EIF4G3, TFDP1, ARPC5, FEM1B, GNB5,
HDAC2, G3BP1, USP1, CEBPZOS, RPS14, MRPS2, CCP110, PAN2, NADK, NOLC1, HYCC2, TMEM259, NAIF1, ZNF426, CCT8, ITM2C, HDGF, CEP72, MARCHF5, DDX5, PITPNA, PATZ1, MCM4, PSME3, MRPS6,
RAB14, LTAP1, STX7, SLC71A2, ECPAS, CCT3, PABPC1, MARCHF6, PTP4A1, RABGGTB, H2AX, AC005258.1, ACTG1, PPP4R3B, JAG2, SAMD4B, CALM2, ERC1, MT-CYB, FUBP3, TOP2A, PIH1D1, SLCO5A1, PAPOLA, EAF1,
NUP58, RPS16, NOP10, EIF1, NDUFS7, MAT2A, C11orf58, NOL8, ING5, TMEM164, HJURP, NEK8, PGBD1, CCDC171, RNF187, SPDYA, ING4, WDR37, SNX3, AMOTL1, C22orf39, SMOC2, ZNF337, MORF4L2, HOXA3,
PFKP, TMBIM6, CCNB1, USF1, ATP2A2, DNAJC19, RPL4, SFPQ, CEBPG, CSNK1D, UBE2I, ACTR3, HP1BP3, COX6B1, DNAJC9, KSR1, KDM1A, MED29, SPRTN, SEPTIN2, UQCRB, DIDO1, NPPC, RPL15, SAT1,
RAB4A, GMFB, ZNF146, MAPRE1, POMT1, GLO1, FBXO28, HOXA13, NEK9, DDX41, NONO, SRSF2, TMED5, MOK, RAB5C, GFM2, RPS15A, UBAP2L, PEBP1, NUF2, TIMM13, STX12, XPOT, UTP18, PPIG,
AC012488.2, SHMT2, EXOSC10, SCML1, AL031681.2, SEC31B, CLN5, TIMM8A, CSNK2A1, DMPK, SNX5, GNA13, PAK6, TIAL1, TYK2, ZNF229, TPT1, SACK1D, LPCAT3, ZNF529, SRSF11, MTHFD2, USP34, SCAP, RHOU,
MT-ATP6, CENPF, TAF1D, RIOK3, OGA, KIAA1143, RCC1, SLC25A36, RPL37A, MCMBP, C6orf120, VMA12, CYB5B, CNBP, HNRNPL, COX20, TNKS, HIRA, TASOR, AC011530.1, ANKRD30BL, ETF1, DAZAP1, LIN7C, INVS,
ZFP14, MAP3K3, MTRNR2L12, ALKBH5, PDK3, CTNNB1, MNX1, HOXA9, MT-CO2, ADO, BOD1L1, RARS2, RRP1, MIEF1, CFL2, SUPT4H1, SRXN1, WDR90, RYR2, SLC35E2B, C1QBP, FBXW11, CPSF6, MARCKS, HOXD10,
RNF10, SP1, EWSR1, AC015813.2, SENP3-EIF4A1, CAND1, THOC6, C5orf22, HACD2, PDCD5, ATAD3A, FAM241A, HDAC3, ASDURF, DHFR, SPCS2, CDKN1B, TMED7, URI1, CLSPN, CASP3, MT-ND6, PSMD8, RPS12, GOSR1,
RCN2, RNASEH2A, CCDC200, CCNK, AL024498.2, TMPO, EEF1E1-BLOC1S5, MT-ND4L, AC087721.2, FMC1, RPL23, KRR1, CALU, RBMX, AC129492.3, PACSIN2, RPL37, RAC1, TIMM44, MTSS2, MUC16, ARL5B, ARMC1, GMNN, SUV39H1,
PXK, USP48, CCT7, CRK, ZMPSTE24, NFE2L1, BTBD6, PPM1E, PBX3, CCNL2, ATG4B, TCP1, AC011448.1, ADIPOR2
